Cytosolic arginine-cct transfer rnas (TRNA-C-ARG-CCT)
Drosophila melanogaster, FlyBase gene groups

Identifier: FBgg0000419
Parent terms: subgroup of Cytosolic arginine transfer rnas (TRNA-C-ARG)

Members (3):
- tRNA:Arg-CCT-1-2 (transfer RNA:Arginine-CCT 1-2)
- tRNA:Arg-CCT-1-3 (transfer RNA:Arginine-CCT 1-3)
- tRNA:Arg-CCT-1-1 (transfer RNA:Arginine-CCT 1-1)
